Gene set: Fetal Development-L2-Stomach-Lymphoid Cells
Species: Homo sapiens
Database: Enrichr library Azimuth 2023
Set type: marker genes of a cell type
Resource: https://azimuth.hubmapconsortium.org/

Genes (9):
- CD52 (CD52 molecule)
- GZMM (granzyme M)
- MIR3667HG (MIR3667 host gene)
- NCBP1 (nuclear cap binding protein subunit 1)
- PKIA (cAMP-dependent protein kinase inhibitor alpha)
- PTPRC (protein tyrosine phosphatase receptor type C)
- RHOH (ras homolog family member H)
- TBC1D15 (TBC1 domain family member 15)
- TCF7 (transcription factor 7)
